# l-fucose metabolic process

Organism: Homo sapiens
Source: Harmonizome dataset GO Biological Process Annotations 2015
Set type: biological process

The chemical reactions and pathways involving L-fucose, 6-deoxy-L-galactose, a sugar that occurs in fucans, a class of polysaccharides in seaweeds, especially Fucus species, and in the cell wall matrix of higher plants. (Gene Ontology, GO_0042354)

Genes (9):
- FUT1 (fucosyltransferase 1 (H blood group))
- FUT2 (fucosyltransferase 2 (H blood group))
- FUT4 (fucosyltransferase 4)
- FUT5 (fucosyltransferase 5)
- FUT6 (fucosyltransferase 6)
- FUT7 (fucosyltransferase 7)
- FUT8 (fucosyltransferase 8)
- FUT9 (fucosyltransferase 9)
- POFUT3 (protein O-fucosyltransferase 3)

Link: http://amigo.geneontology.org/amigo/term/GO:0042354
